# Tor1aip2

Organism: Mus musculus
Source: miEAA, NPInter mature

microRNAs (2):
mmu-miR-1907 mmu-miR-1951
